# PMC5105161-ncomms13316-s7.xlsx-Supplementary Data 6-Supplementary Data 6 DN Mutations Of The Same 189 Genes Identified From SSC And ASC In Previous Studies

Organism: Homo sapiens
Source: Enrichr library Rummagene signatures
Set type: gene sets mined from supplementary tables of open-access papers
Resource: https://rummagene.com/

Labelled down (169):
ABI2, ADCY5, ADCY9, ADGRL2, ADNP, ADSS2, AGAP2, AGO4, AHNAK, ALDH5A1, ANK2, ANK3, ANKRD11, ANP32A, ANP32CP, APH1A, ARHGAP30, ARHGAP32, ARID1B, ASH1L, ASXL3, BCL2L11, CACNA2D3, CASK, CCDC88C,
CDH10, CERT1, CHD1, CHD2, CHD3, CHD4, CHD7, CHD8, CNOT3, CRYBG3, CSDE1, CSMD1, CSTF2T, CTNNB1, CTNND2, CTTNBP2, CUL1, CUL3, CUL7, DCX, DDX3X, DESI2, DHX9, DIP2A, DLG2,
DOCK8, DSCAM, DYRK1A, EIF4G2, EPB41L3, EPHB2, ERBIN, FAM8A1, FOXP1, GABRB3, GALNT18, GIGYF2, GLI2, GRB10, GRIA2, GRIN2B, HDAC9, HECTD1, HIVEP3, HNRNPU, HTR5A, ILF2, IQGAP3, ITPR1, KAT2B,
KATNAL2, KIRREL3, KMT2A, KMT2C, KMT2E, KMT5B, LAMC3, MAP2K6, MECP2, MED13L, MFRP, MKI67, MLH1, MOV10, MYT1L, NAA15, NAV2, NBEA, NCKAP1, NCOR1, NEMF, NFIA, NLGN3, NRROS, NRXN1,
NSD2, NTNG1, NUAK1, P4HA2, PARD3B, PASK, PAX5, PCOLCE, PHF2, PHF7, PHIP, POGZ, PPM1D, PPP2R5D, PSEN2, PSME4, PTEN, PTPN11, RAB2A, RALGAPB, RANBP2, RELN, RIMBP2, RIMS1, RNF38,
RPL19, SCN1A, SCN2A, SETBP1, SETD5, SHANK1, SHANK2, SIN3A, SLC6A1, SLITRK5, SMAD2, SMAD4, SMARCC2, SNX5, SPAST, SPP2, SRCAP, STAM, STXBP5, SUPT16H, SVIL, SYNGAP1, TBL1XR1, TBR1, TCF4,
TCF7L2, TNRC18, TNRC6B, TRIO, TRIP12, TRRAP, TSC2, TUBA1A, UIMC1, UNC80, VCP, WAC, WDFY3, WDR26, YTHDC1, ZC3H4, ZFHX3, ZMYND11, ZNF292

Study: PMC5105161
